STAU1 (Homo sapiens): relations recorded in curated interaction databases (part 1 of 2)

STAU1 interacts with AAK1 (BioGRID) [PMID 36232890]; AATF (BioGRID) [PMID 31363146, 36232890]; ABCD3 (BioGRID) [PMID 30948266]; ABCE1 (BioGRID) [PMID 23125841, 30948266]; ABCF2 (BioGRID) [PMID 36232890]; ABCF3 (BioGRID) [PMID 36232890]; ABR (BioGRID) [PMID 36232890]; ABT1 (BioGRID) [PMID 33961781, 36232890]; ACACA (BioGRID) [PMID 30948266, 36232890]; ACAT1 (BioGRID) [PMID 36232890]; ACE2 (BioGRID) [PMID 36057605]; ACIN1 (BioGRID) [PMID 30948266]; ACLY (BioGRID) [PMID 23125841, 36232890]; ACOT9 (BioGRID) [PMID 36232890]; ACSL3 (BioGRID) [PMID 23125841]; ACTA2 (BioGRID) [PMID 36232890]; ACTB (IntAct/BioGRID) [PMID 15121898, 23125841]; ACTR2 (BioGRID) [PMID 36232890]; ACTR3 (BioGRID) [PMID 36232890]; ACTR6 (BioGRID) [PMID 29395067]; ADAR (BioGRID) [PMID 23125841, 36232890]; ADARB1 (IntAct/BioGRID) [PMID 32296183, 33961781]; ADD1 (BioGRID) [PMID 36232890]; ADNP (BioGRID) [PMID 30948266]; ADSL (BioGRID) [PMID 30948266].
STAU1 interacts with AFG3L2 (BioGRID) [PMID 29395067]; AGFG1 (BioGRID) [PMID 36232890]; AGO1 (BioGRID) [PMID 36232890]; AGO2 (BioGRID) [PMID 36232890]; AGO3 (BioGRID) [PMID 36232890]; AGR2 (BioGRID) [PMID 30575818]; AGTPBP1 (BioGRID) [PMID 36232890]; AHCY (BioGRID) [PMID 30948266]; AHNAK (BioGRID) [PMID 36232890]; AHNAK2 (BioGRID) [PMID 36232890]; AIFM1 (BioGRID) [PMID 23125841]; AKAP12 (BioGRID) [PMID 36232890]; AKAP13 (BioGRID) [PMID 36232890]; AKAP8 (BioGRID) [PMID 36232890]; ALDH18A1 (BioGRID) [PMID 23125841, 30948266]; ALYREF (BioGRID) [PMID 23125841, 29395067, 30948266]; AMOT (BioGRID) [PMID 36232890]; ANAPC1 (BioGRID) [PMID 30948266, 36232890]; ANAPC7 (BioGRID) [PMID 36232890]; ANKFY1 (BioGRID) [PMID 30948266]; ANKHD1 (BioGRID) [PMID 29395067, 30948266, 36232890]; ANKRD17 (BioGRID) [PMID 29395067, 36232890]; ANKRD26 (BioGRID) [PMID 36232890]; ANOS1 (BioGRID) [PMID 33961781]; ANXA1 (BioGRID) [PMID 36232890].
STAU1 interacts with AP1G1 (BioGRID) [PMID 30948266]; AP1M2 (HPRD) [PMID 15303970]; AP2A2 (BioGRID) [PMID 30948266]; AP2M1 (BioGRID) [PMID 23125841]; AP3B1 (BioGRID) [PMID 36232890]; AP3D1 (BioGRID) [PMID 23125841]; AP3S1 (BioGRID) [PMID 23125841]; AP3S2 (BioGRID) [PMID 36232890]; APC (BioGRID) [PMID 36232890]; API5 (BioGRID) [PMID 27684187]; APOBEC3C (BioGRID) [PMID 33961781]; APP (IntAct/BioGRID) [PMID 21832049, 26045787]; AQR (BioGRID) [PMID 30948266]; ARCN1 (BioGRID) [PMID 30948266]; ARF1 (BIND) [PMID 15680326]; ARF4 (BioGRID) [PMID 23125841]; ARF5 (BioGRID) [PMID 23125841, 36232890]; ARF6 (BioGRID) [PMID 23125841]; ARHGAP1 (BioGRID) [PMID 36232890]; ARHGAP35 (BioGRID) [PMID 36232890]; ARIH2 (BioGRID) [PMID 31253590]; ARL1 (BioGRID) [PMID 23125841]; ARMC8 (BioGRID) [PMID 30948266]; ARPC1B (BioGRID) [PMID 36232890]; ARPC2 (BioGRID) [PMID 36232890].
STAU1 interacts with ARPC4 (BioGRID) [PMID 23125841, 36232890]; ASAP1 (BioGRID) [PMID 35831314]; ASCC1 (BioGRID) [PMID 29395067, 36232890]; ASCC2 (BioGRID) [PMID 36232890]; ASCC3 (BioGRID) [PMID 29395067, 36232890]; ASNS (BioGRID) [PMID 30948266]; ATAD2 (BioGRID) [PMID 30948266]; ATAD3A (BioGRID) [PMID 30948266]; ATAD3B (BioGRID) [PMID 36232890]; ATAD5 (BioGRID) [PMID 36232890]; ATF1 (BioGRID) [PMID 35271311]; ATG13 (BioGRID) [PMID 35271311]; ATG4B (BioGRID) [PMID 35271311]; ATM (BioGRID) [PMID 30948266]; ATP1A1 (BioGRID) [PMID 23125841, 30948266, 36232890]; ATP2A2 (BioGRID) [PMID 30948266, 36232890]; ATP5F1A (BioGRID) [PMID 23125841, 30948266]; ATP5F1B (BioGRID) [PMID 23125841]; ATP5F1C (BioGRID) [PMID 23125841]; ATP5MG (BioGRID) [PMID 36232890]; ATP5PO (BioGRID) [PMID 23125841]; ATP6V0A1 (BioGRID) [PMID 30948266]; ATP6V0D1 (BioGRID) [PMID 23125841]; ATP6V1A (BioGRID) [PMID 30948266]; ATRX (BioGRID) [PMID 30948266].
STAU1 interacts with ATXN2 (BioGRID) [PMID 36232890]; ATXN2L (BioGRID) [PMID 36232890]; AURKAIP1 (IntAct/BioGRID) [PMID 29568061]; AURKB (BioGRID) [PMID 36232890]; AVEN (BioGRID) [PMID 36232890]; BAAT (IntAct/BioGRID) [PMID 28514442, 33961781]; BAIAP2 (BioGRID) [PMID 36232890]; BAP1 (BioGRID) [PMID 35446349]; BASP1 (BioGRID) [PMID 36232890]; BAZ1B (BioGRID) [PMID 30948266]; BCAS3 (BioGRID) [PMID 36232890]; BCAS4 (BioGRID) [PMID 36232890]; BCLAF1 (BioGRID) [PMID 30948266, 36232890]; BCR (BioGRID) [PMID 36232890]; BET1 (IntAct/BioGRID) [PMID 29568061]; BICD2 (BioGRID) [PMID 36232890]; BIRC3 (BioGRID) [PMID 30948266]; BIRC5 (BioGRID) [PMID 36232890]; BLVRA (BioGRID) [PMID 36232890]; BMI1 (IntAct/BioGRID) [PMID 24457600, 34316702]; BMP2K (BioGRID) [PMID 36232890]; BMP4 (BioGRID) [PMID 27684187]; BMS1 (BioGRID) [PMID 29395067, 30948266]; BOD1L1 (BioGRID) [PMID 30948266]; BOLA2 (BioGRID) [PMID 30948266].
STAU1 interacts with BOLA2B (BioGRID) [PMID 30948266]; BOP1 (BioGRID) [PMID 29395067, 30948266, 36232890]; BRCA1 (BioGRID) [PMID 26831064, 36232890]; BRD4 (BioGRID) [PMID 31239290]; BRD7 (BioGRID) [PMID 30940648]; BRD9 (BioGRID) [PMID 36232890]; BRIX1 (IntAct/BioGRID) [PMID 28514442, 29395067, 30948266]; BRPF1 (BioGRID) [PMID 36232890]; BSN (BioGRID) [PMID 30948266]; BTF3 (BioGRID) [PMID 33644029, 36232890]; BTF3L4 (BioGRID) [PMID 29395067]; BUB3 (BioGRID) [PMID 36232890]; C11orf58 (BioGRID) [PMID 36232890]; C12orf43 (BioGRID) [PMID 36232890]; C16orf96 (BioGRID) [PMID 36232890]; C1orf122 (BioGRID) [PMID 36232890]; C7orf50 (BioGRID) [PMID 29395067]; CAAP1 (BioGRID) [PMID 36232890]; CACYBP (BioGRID) [PMID 36232890]; CAD (BioGRID) [PMID 23125841, 30948266]; CALD1 (BioGRID) [PMID 36232890]; CALM1 (BioGRID) [PMID 36232890]; CALM2 (BioGRID) [PMID 36232890]; CALM3 (BioGRID) [PMID 36232890]; CAMK2D (BioGRID) [PMID 36232890].
STAU1 interacts with CAMK2G (BioGRID) [PMID 36232890]; CAMSAP1 (BioGRID) [PMID 36232890]; CAND1 (IntAct/BioGRID) [PMID 21145461, 30948266]; CANX (IntAct/BioGRID) [PMID 23125841, 29568061]; CAPN1 (BioGRID) [PMID 36232890]; CAPRIN1 (BioGRID) [PMID 23125841, 35271311, 36232890]; CAPZA1 (BioGRID) [PMID 36232890]; CAPZB (BioGRID) [PMID 35271311]; CARS1 (BioGRID) [PMID 30948266]; CASC3 (BIND/IntAct/HPRD) [PMID 12843282, 15680326]; CAST (BioGRID) [PMID 36232890]; CAVIN1 (BioGRID) [PMID 36232890]; CBR1 (BioGRID) [PMID 36232890]; CBS (BioGRID) [PMID 30948266]; CBX1 (BioGRID) [PMID 36232890]; CBX6 (BioGRID) [PMID 33961781]; CBX8 (IntAct/BioGRID) [PMID 21282530]; CC2D1A (BioGRID) [PMID 36232890]; CC2D2A (IntAct/BioGRID) [PMID 26638075]; CCAR1 (BioGRID) [PMID 30948266, 36232890]; CCDC137 (BioGRID) [PMID 33961781]; CCDC140 (BioGRID) [PMID 33961781]; CCDC47 (BioGRID) [PMID 30948266]; CCDC8 (BioGRID) [PMID 24711643]; CCDC86 (BioGRID) [PMID 30948266].
STAU1 interacts with CCDC9B (BioGRID) [PMID 36232890]; CCNB1 (BioGRID) [PMID 27030811, 36232890]; CCNF (BioGRID) [PMID 36114006]; CCSER2 (BioGRID) [PMID 29395067]; CCT2 (BioGRID) [PMID 23125841]; CCT3 (BioGRID) [PMID 30948266]; CCT4 (BioGRID) [PMID 23125841, 30948266]; CCT5 (BioGRID) [PMID 30948266, 36232890]; CCT6A (BioGRID) [PMID 30948266]; CCT8 (BioGRID) [PMID 30948266, 36232890]; CD2AP (BioGRID) [PMID 36232890]; CD2BP2 (BioGRID) [PMID 36232890]; CD44 (BioGRID) [PMID 36232890]; CDC16 (BioGRID) [PMID 30948266]; CDC20 (BioGRID) [PMID 24906885, 36232890]; CDC27 (BioGRID) [PMID 36232890]; CDC40 (BioGRID) [PMID 30948266]; CDC42 (IntAct/BioGRID/HPRD) [PMID 15121898, 31478661]; CDC42BPB (BioGRID) [PMID 36232890]; CDC45 (BioGRID) [PMID 30948266]; CDC5L (BioGRID) [PMID 23125841, 30948266]; CDIPT (BioGRID) [PMID 23125841, 36232890]; CDK1 (BioGRID) [PMID 23125841]; CDK9 (BioGRID) [PMID 26209609]; CDV3 (BioGRID) [PMID 36232890].
STAU1 interacts with CEBPZ (BioGRID) [PMID 30948266, 36232890]; CELF1 (BioGRID) [PMID 36232890]; CELF2 (BioGRID) [PMID 36232890]; CENPP (BioGRID) [PMID 36232890]; CEP135 (IntAct) [PMID 35709258]; CEP170 (BioGRID) [PMID 36232890]; CEP350 (BioGRID) [PMID 36232890]; CEP55 (BioGRID) [PMID 36232890]; CEP63 (IntAct) [PMID 35709258]; CEP78 (BioGRID) [PMID 36232890]; CEP85 (BioGRID) [PMID 36232890]; CETN2 (BioGRID) [PMID 36232890]; CFTR (IntAct/BioGRID) [PMID 26618866, 31324722, 35156780, 36012204]; CHD3 (BioGRID) [PMID 28977666]; CHD4 (BioGRID) [PMID 28977666]; CHMP2B (BioGRID) [PMID 36232890]; CHMP4B (BioGRID) [PMID 36232890]; CHMP5 (BioGRID) [PMID 36232890]; CIAPIN1 (BioGRID) [PMID 36232890]; CKAP4 (BioGRID) [PMID 30948266, 36232890]; CKAP5 (BioGRID) [PMID 36232890]; CLASP2 (BioGRID) [PMID 30948266]; CLINT1 (BioGRID) [PMID 36232890]; CLPB (BioGRID) [PMID 30948266]; CLPTM1L (BioGRID) [PMID 30948266].
STAU1 interacts with CLTA (BioGRID) [PMID 35271311]; CLTC (BioGRID) [PMID 23125841, 30948266]; CLUH (BioGRID) [PMID 29395067, 30948266, 36232890]; CMTR1 (BioGRID) [PMID 30320910, 36232890]; CNBP (IntAct/BioGRID) [PMID 28514442, 33961781]; CNN2 (BioGRID) [PMID 36232890]; CNN3 (BioGRID) [PMID 36232890]; CNOT1 (BioGRID) [PMID 29395067, 30948266, 36232890]; CNOT10 (BioGRID) [PMID 36232890]; CNOT11 (BioGRID) [PMID 36232890]; CNOT8 (BioGRID) [PMID 36232890]; CNP (BioGRID) [PMID 36232890]; CNTLN (BioGRID) [PMID 29395067]; COPA (BioGRID) [PMID 23125841, 30948266, 36232890]; COPB2 (BioGRID) [PMID 30948266, 36232890]; COPG1 (BioGRID) [PMID 36232890]; COPG2 (BioGRID) [PMID 23125841]; COPS5 (BioGRID) [PMID 31950832]; COPZ1 (BioGRID) [PMID 23125841]; COTL1 (BioGRID) [PMID 36232890]; CPEB1 (IntAct/BioGRID) [PMID 35140242]; CPEB4 (BioGRID) [PMID 36232890]; CPED1 (BioGRID) [PMID 36232890]; CPNE3 (BioGRID) [PMID 23125841]; CPNE4 (IntAct/BioGRID) [PMID 28514442, 33961781].
STAU1 interacts with CPSF1 (BioGRID) [PMID 23125841, 30948266]; CPSF3 (BioGRID) [PMID 30948266]; CPSF6 (BioGRID) [PMID 30948266]; CPSF7 (BioGRID) [PMID 23125841, 30948266]; CRKL (BioGRID) [PMID 30948266]; CRNKL1 (BioGRID) [PMID 30948266]; CSDE1 (BioGRID) [PMID 36232890]; CSE1L (BioGRID) [PMID 23125841]; CSNK2B (IntAct/BioGRID) [PMID 21900206]; CSRP2 (BioGRID) [PMID 36232890]; CSTF3 (BioGRID) [PMID 30948266]; CTBP2 (BioGRID) [PMID 30585266]; CTCF (IntAct/BioGRID) [PMID 34591612]; CTNNB1 (BioGRID) [PMID 27684187]; CTNNBL1 (BioGRID) [PMID 30948266]; CTNND1 (BioGRID) [PMID 36232890]; CTPS1 (BioGRID) [PMID 30948266]; CTTN (BioGRID) [PMID 36232890]; CUL1 (IntAct/BioGRID) [PMID 21145461, 30948266]; CUL3 (IntAct/BioGRID) [PMID 21145461, 35563538]; CUL4A (BioGRID) [PMID 30945288]; CUL7 (BioGRID) [PMID 24711643]; CWC27 (BioGRID) [PMID 36232890]; CXCR6 (BioGRID) [PMID 30948266]; CYFIP1 (BioGRID) [PMID 30948266].
STAU1 interacts with CYFIP2 (BioGRID) [PMID 23125841, 36232890]; CYLD (BioGRID) [PMID 27591049, 36232890]; DARS1 (BioGRID) [PMID 23125841, 30948266, 36232890]; DAXX (BioGRID) [PMID 36232890]; DBN1 (BioGRID) [PMID 36232890]; DBNL (BioGRID) [PMID 36232890]; DCAF13 (BioGRID) [PMID 29395067, 30948266, 36232890]; DCAF4 (BioGRID) [PMID 37689310]; DCLRE1A (BioGRID) [PMID 36232890]; DCTN1 (BioGRID) [PMID 30948266]; DDOST (BioGRID) [PMID 23125841, 30948266]; DDRGK1 (BioGRID) [PMID 32807901]; DDX1 (BioGRID) [PMID 23125841]; DDX10 (BioGRID) [PMID 30948266, 36232890]; DDX17 (IntAct/BioGRID) [PMID 23125841, 29374155]; DDX18 (BioGRID) [PMID 29395067, 36232890]; DDX20 (BioGRID) [PMID 30948266]; DDX21 (BioGRID) [PMID 23125841, 30948266, 33961781, 35271311, 36232890]; DDX23 (BioGRID) [PMID 23125841]; DDX24 (BioGRID) [PMID 29395067, 36232890]; DDX27 (BioGRID) [PMID 23125841, 29395067, 30948266]; DDX31 (IntAct/BioGRID) [PMID 28514442, 33961781]; DDX39B (BioGRID) [PMID 23125841, 36232890]; DDX3X (BioGRID) [PMID 23125841, 30948266]; DDX41 (BioGRID) [PMID 30948266].
STAU1 interacts with DDX47 (BioGRID) [PMID 30948266]; DDX5 (IntAct/BioGRID) [PMID 23125841, 29374155]; DDX50 (BioGRID) [PMID 15303970]; DDX52 (BioGRID) [PMID 30948266]; DDX55 (BioGRID) [PMID 30948266, 36232890]; DDX56 (BioGRID) [PMID 29395067]; DDX6 (BioGRID) [PMID 35271311, 36232890]; DDX60 (BioGRID) [PMID 36232890]; DEK (BioGRID) [PMID 30948266]; DGCR8 (BioGRID) [PMID 33961781]; DHCR24 (BioGRID) [PMID 30948266]; DHCR7 (BioGRID) [PMID 23125841]; DHFR2 (BioGRID) [PMID 36232890]; DHRS2 (BioGRID) [PMID 36232890]; DHX15 (BioGRID) [PMID 23125841, 36232890]; DHX29 (BioGRID) [PMID 29395067, 36232890]; DHX30 (BioGRID) [PMID 23125841, 30948266]; DHX35 (BioGRID) [PMID 36232890]; DHX36 (BioGRID) [PMID 29395067, 30948266]; DHX37 (BioGRID) [PMID 36232890]; DHX38 (BioGRID) [PMID 30948266]; DHX57 (BioGRID) [PMID 29395067, 36232890]; DHX58 (IntAct/BioGRID) [PMID 21903422]; DHX8 (BioGRID) [PMID 30948266, 36232890]; DHX9 (IntAct/BioGRID/HPRD) [PMID 15121898, 15303970, 23125841, 30948266, 35271311, 35831314].
STAU1 interacts with DIAPH3 (BioGRID) [PMID 36232890]; DICER1 (BioGRID) [PMID 29395067, 30948266, 36232890]; DIMT1 (BioGRID) [PMID 27684187]; DIS3 (BioGRID) [PMID 30948266]; DIS3L (BioGRID) [PMID 29395067, 36232890]; DKC1 (IntAct/BioGRID) [PMID 28514442, 30948266, 36232890]; DNAJA1 (BioGRID) [PMID 30948266, 36232890]; DNAJA2 (BioGRID) [PMID 36232890]; DNAJB1 (BioGRID) [PMID 36232890]; DNAJC13 (BioGRID) [PMID 36232890]; DNAJC2 (BioGRID) [PMID 33957083]; DNAJC21 (BioGRID) [PMID 36232890]; DNAJC7 (BioGRID) [PMID 30948266]; DNM2 (BioGRID) [PMID 23125841]; DNMBP (BioGRID) [PMID 36232890]; DNPEP (BioGRID) [PMID 30948266]; DNTTIP2 (BioGRID) [PMID 30948266]; DOCK11 (BioGRID) [PMID 36232890]; DOCK7 (BioGRID) [PMID 23125841, 30948266, 36232890]; DPYSL2 (BioGRID) [PMID 36232890]; DRG1 (BioGRID) [PMID 23125841, 35271311]; DSG1 (BioGRID) [PMID 36232890]; DUSP1 (IntAct/BioGRID) [PMID 31980649]; DVL1 (BioGRID) [PMID 29395067, 36232890]; DVL3 (BioGRID) [PMID 36232890].
STAU1 interacts with DYNC1I1 (IntAct/BioGRID/HPRD) [PMID 15121898, 15303970]; DYNC1I2 (BioGRID) [PMID 36232890]; DYNC1LI1 (BioGRID) [PMID 30948266]; DYSF (BioGRID) [PMID 36232890]; EBNA1BP2 (BioGRID) [PMID 29395067, 36232890]; ECI2 (BioGRID) [PMID 36232890]; ECPAS (BioGRID) [PMID 30948266]; EDC3 (BioGRID) [PMID 36232890]; EDF1 (BioGRID) [PMID 36232890]; EEF1A1 (BioGRID) [PMID 23125841, 30948266]; EEF1D (BioGRID) [PMID 23125841]; EEF1G (BioGRID) [PMID 23125841, 30948266]; EEFSEC (BioGRID) [PMID 36232890]; EFHD2 (BioGRID) [PMID 36232890]; EFTUD2 (BioGRID) [PMID 30948266]; EGLN1 (BioGRID) [PMID 36232890]; EHMT1 (BioGRID) [PMID 36232890]; EIF2A (BioGRID) [PMID 36232890]; EIF2AK2 (IntAct/BioGRID) [PMID 21903422, 27106056, 29395067, 30948266, 35271311]; EIF2B5 (BioGRID) [PMID 30948266]; EIF2S1 (BioGRID) [PMID 30948266]; EIF2S2 (BioGRID) [PMID 30948266]; EIF2S3 (BioGRID) [PMID 30948266]; EIF3A (BioGRID) [PMID 23125841, 30948266]; EIF3B (BioGRID) [PMID 23125841, 30948266].
STAU1 interacts with EIF3C (BioGRID) [PMID 30948266]; EIF3D (BioGRID) [PMID 23125841, 36232890]; EIF3E (BioGRID) [PMID 23125841, 30948266]; EIF3H (BioGRID) [PMID 36232890]; EIF3L (BioGRID) [PMID 30948266]; EIF4A1 (BioGRID) [PMID 23125841, 30948266]; EIF4A3 (BioGRID) [PMID 23125841, 30948266]; EIF4B (BioGRID) [PMID 36232890]; EIF4E (BioGRID) [PMID 36232890]; EIF4E2 (BioGRID) [PMID 36232890]; EIF4ENIF1 (BioGRID) [PMID 29395067, 36232890]; EIF4G1 (BioGRID) [PMID 30948266, 36232890]; EIF4G3 (BioGRID) [PMID 36232890]; EIF4H (BioGRID) [PMID 36232890]; EIF5 (BioGRID) [PMID 30948266, 36232890]; EIF5A (BioGRID) [PMID 36232890]; EIF5B (BioGRID) [PMID 36232890]; EIF6 (BioGRID) [PMID 29395067, 36232890]; ELAVL1 (BioGRID) [PMID 19322201, 23125841, 30948266, 35831314]; ELAVL4 (IntAct/BioGRID) [PMID 28514442, 33961781]; ELP1 (BioGRID) [PMID 30948266]; EMC9 (BioGRID) [PMID 35271311]; EMG1 (BioGRID) [PMID 29395067]; EML4 (BioGRID) [PMID 36232890]; ENO1 (BioGRID) [PMID 23125841].
STAU1 interacts with EP300 (BioGRID) [PMID 33742100]; EPB41L3 (BioGRID) [PMID 30948266, 36232890]; EPB41L4B (BioGRID) [PMID 36232890]; EPB41L5 (BioGRID) [PMID 36232890]; EPHA1 (IntAct/BioGRID) [PMID 35384245]; EPHA2 (BioGRID) [PMID 36232890]; EPRS1 (BioGRID) [PMID 23125841]; ERC1 (BioGRID) [PMID 36232890]; ERCC3 (BioGRID) [PMID 36232890]; ERLIN2 (BioGRID) [PMID 36232890]; ESF1 (BioGRID) [PMID 30948266]; ESPL1 (BioGRID) [PMID 36232890]; ESR1 (IntAct/BioGRID) [PMID 21182203, 21182205, 33731348]; ESR2 (IntAct/BioGRID) [PMID 21182203]; ESRRA (BioGRID) [PMID 36232890]; ESRRB (BioGRID) [PMID 36232890]; ESRRG (BioGRID) [PMID 36232890]; ESYT1 (BioGRID) [PMID 30948266]; ETFB (BioGRID) [PMID 23125841]; EXOC1 (BioGRID) [PMID 36232890]; EXOC4 (BioGRID) [PMID 36232890]; EXOSC1 (BioGRID) [PMID 36232890]; EXOSC2 (BioGRID) [PMID 36232890]; EXOSC3 (BioGRID) [PMID 36232890]; EXOSC4 (BioGRID) [PMID 36232890].
STAU1 interacts with EXOSC5 (BioGRID) [PMID 36232890]; EXOSC6 (BioGRID) [PMID 36232890]; EXOSC7 (BioGRID) [PMID 36232890]; EXOSC8 (BioGRID) [PMID 36232890]; FAM114A2 (BioGRID) [PMID 35831314]; FAM120A (BioGRID) [PMID 23125841, 29395067, 30948266, 36232890]; FAM120C (BioGRID) [PMID 29395067, 36232890]; FAM193A (BioGRID) [PMID 29395067, 36232890]; FAM50A (BioGRID) [PMID 36232890]; FAM83D (BioGRID) [PMID 36232890]; FAM98A (BioGRID) [PMID 36232890]; FANCD2 (BioGRID) [PMID 30948266]; FARP1 (BioGRID) [PMID 36232890]; FARSA (BioGRID) [PMID 30948266]; FASN (BioGRID) [PMID 23125841]; FASTKD5 (BioGRID) [PMID 30948266]; FBL (IntAct/BioGRID) [PMID 29568061, 30948266, 34079125]; FBXO11 (IntAct/BioGRID) [PMID 28514442, 33961781]; FBXO28 (BioGRID) [PMID 36232890]; FER (BioGRID) [PMID 36232890]; FERMT2 (BioGRID) [PMID 36232890]; FGD5 (BioGRID) [PMID 30948266]; FGF13 (BioGRID) [PMID 33961781]; FGF3 (BioGRID) [PMID 33961781]; FGFBP1 (BioGRID) [PMID 33961781].
STAU1 interacts with FHL1 (BioGRID) [PMID 36232890]; FIP1L1 (BioGRID) [PMID 23125841, 36232890]; FKBP3 (BioGRID) [PMID 29395067, 36232890]; FLII (BioGRID) [PMID 30948266, 36232890]; FLNA (BioGRID) [PMID 23125841, 36232890]; FLNC (BioGRID) [PMID 36232890]; FLT3 (IntAct/BioGRID) [PMID 35384245]; FMR1 (IntAct/BioGRID/HPRD) [PMID 12147688, 15121898, 15303970, 30948266, 36232890]; FNBP1L (BioGRID) [PMID 36232890]; FNDC3B (BioGRID) [PMID 36232890]; FOXA1 (BioGRID) [PMID 27926873]; FTSJ3 (IntAct/BioGRID) [PMID 28514442, 30948266, 33961781]; FUBP3 (BioGRID) [PMID 36232890]; FUS (BioGRID) [PMID 35271311]; FXR1 (BioGRID) [PMID 30948266, 36232890]; FXR2 (BioGRID) [PMID 29395067, 36232890]; FZR1 (BioGRID) [PMID 24906885, 33306668]; G3BP1 (IntAct/BioGRID) [PMID 26777405, 30948266, 34901782, 36232890]; G3BP2 (IntAct/BioGRID) [PMID 30948266, 34901782, 35271311, 36232890]; G6PD (BioGRID) [PMID 30948266]; GANAB (BioGRID) [PMID 30948266]; GAPDH (BioGRID) [PMID 23125841]; GAPVD1 (BioGRID) [PMID 30948266]; GARS1 (BioGRID) [PMID 23125841, 30948266]; GART (BioGRID) [PMID 30948266].
STAU1 interacts with GBF1 (BioGRID) [PMID 30948266, 36232890]; GCLC (BioGRID) [PMID 30948266]; GCN1 (BioGRID) [PMID 23125841, 30948266, 36232890]; GEMIN2 (BioGRID) [PMID 36232890]; GEMIN5 (BioGRID) [PMID 36232890]; GEN1 (BioGRID) [PMID 36232890]; GIGYF2 (BioGRID) [PMID 30948266, 36232890]; GIT1 (BioGRID) [PMID 36232890]; GIT2 (BioGRID) [PMID 36232890]; GKAP1 (BioGRID) [PMID 36232890]; GLI4 (BioGRID) [PMID 33961781]; GLMN (BioGRID) [PMID 30948266]; GLRX3 (IntAct/BioGRID) [PMID 25416956]; GLS (BioGRID) [PMID 30948266]; GLYR1 (IntAct/BioGRID) [PMID 28514442]; GNL2 (BioGRID) [PMID 30948266]; GNL3 (BioGRID) [PMID 30948266]; GOLGA2 (BioGRID) [PMID 23125841]; GOLGA3 (BioGRID) [PMID 23125841]; GPATCH4 (IntAct/BioGRID) [PMID 28514442, 29395067, 30948266, 33961781, 36232890]; GPD2 (BioGRID) [PMID 30948266]; GRB7 (BioGRID) [PMID 32360748, 34718347]; GRK2 (BioGRID) [PMID 36232890]; GRM1 (BioGRID) [PMID 30948266]; GRSF1 (BioGRID) [PMID 29395067, 30948266, 32877691].
STAU1 interacts with GRWD1 (BioGRID) [PMID 30948266]; GSN (BioGRID) [PMID 36232890]; GSPT1 (BioGRID) [PMID 30948266, 35271311, 36232890]; GSPT2 (BioGRID) [PMID 33961781]; GTF2H2 (BioGRID) [PMID 36232890]; GTF2H2C (BioGRID) [PMID 36232890]; GTF2H2C_2 (BioGRID) [PMID 36232890]; GTF2H3 (BioGRID) [PMID 36232890]; GTF2H4 (BioGRID) [PMID 36232890]; GTF2H5 (BioGRID) [PMID 36232890]; GTF2I (BioGRID) [PMID 30948266]; GTPBP1 (BioGRID) [PMID 30948266, 36232890]; GTPBP4 (BioGRID) [PMID 24778252, 29395067, 30948266]; H1-0 (BioGRID) [PMID 30948266]; H1-1 (IntAct/BioGRID) [PMID 26186194, 28514442, 33961781]; H1-2 (BioGRID) [PMID 33961781]; H1-3 (BioGRID) [PMID 33961781]; H1-4 (IntAct/BioGRID) [PMID 28514442, 33961781]; H1-5 (BioGRID) [PMID 33961781, 36232890]; H1-8 (BioGRID) [PMID 33961781]; H2AB2 (BioGRID) [PMID 33961781]; H2AB3 (BioGRID) [PMID 33961781]; H2AC11 (BioGRID) [PMID 33961781]; H2AC13 (BioGRID) [PMID 33961781]; H2AC15 (BioGRID) [PMID 33961781].
STAU1 interacts with H2AC16 (BioGRID) [PMID 33961781]; H2AC17 (BioGRID) [PMID 33961781]; H2AX (BioGRID) [PMID 36232890]; H2BC5 (BioGRID) [PMID 30948266]; H3C1 (IntAct/BioGRID) [PMID 29568061]; H3C10 (IntAct/BioGRID) [PMID 29568061]; H3C11 (IntAct/BioGRID) [PMID 29568061]; H3C12 (IntAct/BioGRID) [PMID 29568061]; H3C2 (IntAct/BioGRID) [PMID 29568061]; H3C3 (IntAct/BioGRID) [PMID 29568061]; H3C4 (IntAct/BioGRID) [PMID 29568061]; H3C6 (IntAct/BioGRID) [PMID 29568061]; H3C7 (IntAct/BioGRID) [PMID 29568061]; H3C8 (IntAct/BioGRID) [PMID 29568061]; H4C1 (BioGRID) [PMID 30948266]; H4C11 (BioGRID) [PMID 30948266]; H4C12 (BioGRID) [PMID 30948266]; H4C13 (BioGRID) [PMID 30948266]; H4C14 (BioGRID) [PMID 30948266]; H4C15 (BioGRID) [PMID 30948266]; H4C16 (BioGRID) [PMID 30948266]; H4C2 (BioGRID) [PMID 30948266]; H4C3 (BioGRID) [PMID 30948266]; H4C4 (BioGRID) [PMID 30948266]; H4C5 (BioGRID) [PMID 30948266].
STAU1 interacts with H4C6 (BioGRID) [PMID 30948266]; H4C8 (BioGRID) [PMID 30948266]; H4C9 (BioGRID) [PMID 30948266]; HACD3 (BioGRID) [PMID 23125841, 30948266]; HADHA (BioGRID) [PMID 36232890]; HAT1 (BioGRID) [PMID 30948266]; HAUS2 (BioGRID) [PMID 29395067]; HAUS3 (BioGRID) [PMID 36232890]; HAUS6 (BioGRID) [PMID 36232890]; HAUS8 (BioGRID) [PMID 36232890]; HBB (BioGRID) [PMID 36232890]; HBD (BioGRID) [PMID 36232890]; HBS1L (BioGRID) [PMID 30948266]; HDAC1 (BioGRID) [PMID 30948266]; HDGF (IntAct/BioGRID) [PMID 21907836]; HDLBP (BioGRID) [PMID 36232890]; HEATR1 (BioGRID) [PMID 29395067]; HELLS (BioGRID) [PMID 30948266, 36232890]; HELZ (BioGRID) [PMID 36232890]; HEXIM1 (BioGRID) [PMID 30948266]; HIRA (BioGRID) [PMID 36232890]; HK1 (BioGRID) [PMID 23125841]; HK2 (BioGRID) [PMID 30948266]; HMGA1 (BioGRID) [PMID 36232890]; HMGN4 (BioGRID) [PMID 33961781].
STAU1 interacts with HMMR (BioGRID) [PMID 36232890]; HNRNPA0 (BioGRID) [PMID 23125841, 30948266]; HNRNPA1 (BioGRID) [PMID 23125841, 30948266, 36232890]; HNRNPA2B1 (BioGRID) [PMID 23125841, 30948266]; HNRNPA3 (BioGRID) [PMID 23125841, 30948266]; HNRNPAB (BioGRID) [PMID 23125841, 30948266]; HNRNPC (BioGRID) [PMID 23125841, 29395067, 33961781]; HNRNPD (BioGRID) [PMID 23125841, 36232890]; HNRNPDL (BioGRID) [PMID 30948266, 36232890]; HNRNPF (BioGRID) [PMID 23125841]; HNRNPH1 (BioGRID) [PMID 23125841, 35271311]; HNRNPH2 (BioGRID) [PMID 23125841]; HNRNPH3 (BioGRID) [PMID 23125841]; HNRNPK (BioGRID) [PMID 23125841, 36232890]; HNRNPLL (BioGRID) [PMID 30948266]; HNRNPM (BioGRID) [PMID 23125841, 30948266]; HNRNPR (BioGRID) [PMID 23125841, 36232890]; HNRNPU (IntAct/BioGRID/HPRD) [PMID 15121898, 15303970, 23125841, 35831314]; HNRNPUL1 (BioGRID) [PMID 30948266]; HOXB9 (BioGRID) [PMID 36232890]; HPRT1 (BioGRID) [PMID 30948266]; HSD17B10 (BioGRID) [PMID 36232890]; HSD17B4 (BioGRID) [PMID 23125841, 30948266]; HSP90B1 (BioGRID) [PMID 30948266]; HSPA1A (BioGRID) [PMID 23125841, 30948266, 32687490].
STAU1 interacts with HSPA1B (BioGRID) [PMID 23125841, 30948266, 32687490]; HSPA1L (BioGRID) [PMID 23125841]; HSPA5 (BioGRID) [PMID 23125841, 30948266]; HSPA7 (BioGRID) [PMID 23125841, 30948266, 32687490]; HSPA8 (BioGRID) [PMID 23125841, 27684187, 30948266, 32687490]; HSPA9 (BioGRID) [PMID 23125841, 30948266]; HSPD1 (BioGRID) [PMID 23125841, 30948266]; HSPH1 (BioGRID) [PMID 36232890]; HUWE1 (BioGRID) [PMID 30948266]; HYOU1 (BioGRID) [PMID 36232890]; IARS1 (BioGRID) [PMID 23125841, 36232890]; IBTK (BioGRID) [PMID 29395067, 36232890]; ICE2 (BioGRID) [PMID 36232890]; IDH3A (BioGRID) [PMID 23125841]; IFI16 (BioGRID) [PMID 25693804]; IGF2BP1 (IntAct/BioGRID) [PMID 19029303, 23125841, 35271311]; IGF2BP2 (BioGRID) [PMID 23125841, 29395067, 36232890]; IGF2BP3 (BioGRID) [PMID 23125841, 29395067, 35031058, 36232890]; IGF2R (BioGRID) [PMID 30948266]; IK (BioGRID) [PMID 36232890]; IL17B (BioGRID) [PMID 33961781]; ILF2 (BioGRID) [PMID 23125841, 26186194, 29395067, 30948266]; ILF3 (BioGRID) [PMID 15303970, 23125841, 29395067, 33961781, 35271311, 36232890]; IMP3 (BioGRID) [PMID 29395067, 36232890]; IMP4 (BioGRID) [PMID 29395067].
STAU1 interacts with IMPDH2 (BioGRID) [PMID 30948266]; INA (IntAct/BioGRID/HPRD) [PMID 15121898, 23125841]; INO80 (BioGRID) [PMID 36232890]; INO80E (BioGRID) [PMID 36232890]; INTS11 (BioGRID) [PMID 30948266]; IPO5 (BioGRID) [PMID 23125841, 30948266]; IPO7 (BioGRID) [PMID 23125841, 30948266]; IQGAP1 (IntAct/BioGRID/HPRD) [PMID 15121898, 23125841, 27684187, 30948266]; IQGAP3 (BioGRID) [PMID 30948266]; IRS4 (BioGRID) [PMID 23125841]; ISG15 (BioGRID) [PMID 33024031]; ISY1 (BioGRID) [PMID 36232890]; ITIH4 (BioGRID) [PMID 23125841]; IVNS1ABP (BioGRID) [PMID 23825951, 30948266]; JPT1 (BioGRID) [PMID 36232890]; JPT2 (BioGRID) [PMID 36232890]; JUN (IntAct) [PMID 25609649]; KARS1 (BioGRID) [PMID 30948266]; KCNK3 (IntAct) [PMID 36012204]; KDM2A (BioGRID) [PMID 36232890]; KDM5A (BioGRID) [PMID 36232890]; KEAP1 (BioGRID) [PMID 36232890]; KHSRP (BioGRID) [PMID 23125841, 30948266, 36232890]; KIDINS220 (BioGRID) [PMID 30948266]; KIF14 (BioGRID) [PMID 30948266].
STAU1 interacts with KIF18B (BioGRID) [PMID 36232890]; KIF1A (BioGRID) [PMID 30948266]; KIF1C (BioGRID) [PMID 23125841]; KIF20A (BioGRID) [PMID 36232890]; KIF23 (BioGRID) [PMID 31586073]; KIF2A (BioGRID) [PMID 30948266]; KIF2B (IntAct) [PMID 15303970]; KIF5A (BioGRID) [PMID 15303970]; KIF5B (BioGRID) [PMID 23125841, 30948266]; KIFBP (BioGRID) [PMID 30948266]; KIN (BioGRID) [PMID 36232890]; KLF12 (IntAct/BioGRID) [PMID 35140242]; KLF15 (IntAct/BioGRID) [PMID 35140242]; KLF4 (IntAct/BioGRID) [PMID 35140242]; KLF6 (IntAct/BioGRID) [PMID 35140242]; KLF8 (IntAct/BioGRID) [PMID 35140242]; KLHL23 (BioGRID) [PMID 30948266]; KLHL7 (BioGRID) [PMID 36232890]; KNOP1 (IntAct/BioGRID) [PMID 28514442, 33961781]; KPNA2 (BioGRID) [PMID 30948266]; KPNB1 (BioGRID) [PMID 23125841, 30948266]; KPRP (BioGRID) [PMID 36232890]; KRR1 (BioGRID) [PMID 23125841, 29395067, 33961781]; KRT6A (BioGRID) [PMID 36232890]; KRT78 (BioGRID) [PMID 36232890].
STAU1 interacts with KTN1 (BioGRID) [PMID 30948266, 36232890]; LACTB (BioGRID) [PMID 36232890]; LAMC3 (BioGRID) [PMID 30948266]; LARP1 (BioGRID) [PMID 36232890]; LARP1B (BioGRID) [PMID 36232890]; LARP4 (BioGRID) [PMID 36232890]; LARP4B (BioGRID) [PMID 36232890]; LARP7 (BioGRID) [PMID 26725010, 29845934, 30948266]; LARS1 (BioGRID) [PMID 23125841, 30948266]; LAS1L (BioGRID) [PMID 36232890]; LASP1 (BioGRID) [PMID 36232890]; LCOR (BioGRID) [PMID 36232890]; LDHA (BioGRID) [PMID 23125841]; LDHB (BioGRID) [PMID 23125841]; LHX1 (IntAct/BioGRID) [PMID 35140242]; LHX2 (IntAct/BioGRID) [PMID 35140242]; LIMD1 (BioGRID) [PMID 36232890]; LIN28A (IntAct/BioGRID) [PMID 33961781, 34816099]; LIN28B (BioGRID) [PMID 33961781]; LINC00624 (BioGRID) [PMID 36252997]; LMNA (BioGRID) [PMID 30948266]; LMNB1 (BioGRID) [PMID 30948266, 35271311]; LMNB2 (BioGRID) [PMID 30948266]; LMO7 (BioGRID) [PMID 36232890]; LONRF1 (IntAct/BioGRID) [PMID 25416956, 32296183].
STAU1 interacts with LPCAT2 (BioGRID) [PMID 36232890]; LRPPRC (BioGRID) [PMID 23125841]; LRRC40 (BioGRID) [PMID 30948266]; LRRC59 (BioGRID) [PMID 23125841, 30948266, 32788342, 34079125, 36232890]; LRRFIP1 (BioGRID) [PMID 36232890]; LRRFIP2 (BioGRID) [PMID 30948266]; LRRK2 (IntAct) [PMID 31046837]; LRWD1 (BioGRID) [PMID 36232890]; LSG1 (BioGRID) [PMID 36232890]; LSM14B (BioGRID) [PMID 36232890]; LTK (IntAct/BioGRID) [PMID 35384245]; LTV1 (BioGRID) [PMID 30948266]; LUC7L2 (BioGRID) [PMID 23125841, 30948266]; LUZP1 (BioGRID) [PMID 36232890]; LYAR (BioGRID) [PMID 33961781]; LYPLA2 (BioGRID) [PMID 36232890]; LYZ (BioGRID) [PMID 23125841]; LZTS2 (BioGRID) [PMID 29395067]; MACF1 (BioGRID) [PMID 36232890]; MACROH2A1 (BioGRID) [PMID 29395067, 30948266]; MAFB (BioGRID) [PMID 31822558]; MAGEB10 (IntAct/BioGRID) [PMID 28514442, 33961781]; MAGEB2 (BioGRID) [PMID 33961781]; MAGED1 (BioGRID) [PMID 36232890]; MAGED2 (BioGRID) [PMID 30948266].
STAU1 interacts with MAK16 (BioGRID) [PMID 29395067]; MALAT1 (BioGRID) [PMID 28973437]; MAP1A (BioGRID) [PMID 36232890]; MAP1B (BioGRID/HPRD) [PMID 16014633, 36232890]; MAP2K3 (BioGRID) [PMID 36232890]; MAP3K14 (IntAct) [PMID 14743216]; MAP4 (BioGRID) [PMID 36232890]; MAP4K4 (BioGRID) [PMID 30948266]; MAP7D1 (BioGRID) [PMID 36232890]; MAP7D3 (BioGRID) [PMID 36232890]; MAPRE1 (BioGRID) [PMID 36232890]; MAPT (IntAct/BioGRID/HPRD) [PMID 15121898, 26269332, 36232890]; MARF1 (BioGRID) [PMID 29395067, 36232890]; MARS1 (BioGRID) [PMID 30948266]; MARS2 (BioGRID) [PMID 30948266]; MATN2 (BioGRID) [PMID 27684187]; MATR3 (BioGRID) [PMID 23125841]; MAZ (BioGRID) [PMID 36232890]; MBD3 (BioGRID) [PMID 36232890]; MBNL1 (BioGRID) [PMID 36232890]; MBNL2 (BioGRID) [PMID 36232890]; MCCC1 (BioGRID) [PMID 36232890]; MCM2 (BioGRID) [PMID 25963833, 30948266]; MCM3 (BioGRID) [PMID 30948266]; MCM4 (BioGRID) [PMID 30948266].
STAU1 interacts with MCM5 (BioGRID) [PMID 30948266]; MCM6 (BioGRID) [PMID 30948266]; MCM7 (BioGRID) [PMID 23125841, 30948266]; MCMBP (BioGRID) [PMID 30948266]; MCOLN2 (BioGRID) [PMID 30948266]; MCRIP2 (BioGRID) [PMID 36232890]; MDC1 (BioGRID) [PMID 22990118]; MDN1 (BioGRID) [PMID 30948266]; ME2 (BioGRID) [PMID 30948266]; MED1 (BioGRID) [PMID 36232890]; MED23 (BioGRID) [PMID 30948266]; MEPCE (BioGRID) [PMID 29845934]; METAP2 (BioGRID) [PMID 35271311, 36232890]; METTL13 (BioGRID) [PMID 30948266]; MEX3A (BioGRID) [PMID 36232890]; MGA (BioGRID) [PMID 36232890]; MGST1 (BioGRID) [PMID 36232890]; MICALL1 (BioGRID) [PMID 36232890]; MID2 (BioGRID) [PMID 36232890]; MINK1 (BioGRID) [PMID 36232890]; MKI67 (IntAct/BioGRID) [PMID 26949251, 36232890]; MNDA (IntAct/BioGRID) [PMID 25665578]; MOGS (BioGRID) [PMID 23125841]; MORC2 (BioGRID) [PMID 36232890]; MOV10 (BioGRID) [PMID 23125841, 29395067, 36232890].
STAU1 interacts with MPHOSPH10 (BioGRID) [PMID 29395067, 36232890]; MPP1 (BioGRID) [PMID 36232890]; MPRIP (BioGRID) [PMID 36232890]; MRE11 (BioGRID) [PMID 30948266, 36232890]; MRPS27 (BioGRID) [PMID 30948266]; MRPS9 (BioGRID) [PMID 30948266]; MRTO4 (BioGRID) [PMID 29395067]; MSH2 (BioGRID) [PMID 30948266]; MSH3 (BioGRID) [PMID 30948266]; MTA1 (BioGRID) [PMID 36232890]; MTA2 (BioGRID) [PMID 30948266]; MTDH (IntAct/BioGRID) [PMID 30948266, 34591612, 36232890]; MTOR (BioGRID) [PMID 30948266]; MTR (BioGRID) [PMID 30948266]; MTRR (BioGRID) [PMID 36232890]; MXRA7 (BioGRID) [PMID 36232890]; MYBBP1A (BioGRID) [PMID 23125841, 33961781]; MYC (BioGRID) [PMID 29467282, 35013218, 36424410]; MYCBP2 (BioGRID) [PMID 36232890]; MYCN (BioGRID) [PMID 35013218]; MYH1 (IntAct/HPRD) [PMID 15121898]; MYH10 (BioGRID) [PMID 30948266]; MYH14 (BioGRID) [PMID 30948266, 36232890]; MYL12B (BioGRID) [PMID 36232890]; MYO18A (BioGRID) [PMID 36232890].